# vardenafil

Organism: Homo sapiens
Source: DrugCentral

Targets (13):
- PDE6A (phosphodiesterase 6A): pIC50 7.465; enzyme
- PDE5A (phosphodiesterase 5A): inhibitor; mechanism of action; pIC50 9.155; enzyme
- PDE9A (phosphodiesterase 9A): pIC50 6.34; enzyme
- PDE4D (phosphodiesterase 4D): pIC50 5.35; enzyme
- PDE4C (phosphodiesterase 4C): pIC50 5.35; enzyme
- PDE1A (phosphodiesterase 1A): pIC50 7.041; enzyme
- PDE4A (phosphodiesterase 4A): pIC50 5.35; enzyme
- PDE10A (phosphodiesterase 10A): pIC50 6.1; enzyme
- PDE3B (phosphodiesterase 3B): pIC50 5.68; enzyme
- PDE2A (phosphodiesterase 2A): pIC50 5.51; enzyme
- PDE11A (phosphodiesterase 11A): pIC50 6.89; enzyme
- PDE4B (phosphodiesterase 4B): pIC50 5.35; enzyme
- PDE3A (phosphodiesterase 3A): pIC50 5.68; enzyme
